Gene set: Pyoderma gangrenosum
Species: Homo sapiens
Database: Enrichr library Rare Diseases AutoRIF ARCHS4 Predictions
Set type: genes associated with a disease
Resource: https://amp.pharm.mssm.edu/geneshot/

Genes (200):
ABTB1, ACSL1, ADA2, ADAM8, ADCY7, ADGRE2, ADGRE5, AKNA, ALOX5, AMPD3, AOAH, AP5B1, APBB1IP, APOBR, AQP9, ARAP1, ARHGAP25, ARHGAP27, ARHGAP30, ARHGAP4, ARHGAP45, ARHGAP9, ARHGEF1, ARRB2, BCL3,
C5AR1, CASP4, CCDC88B, CCR1, CCR5, CD300LB, CD4, CD53, CDC42SE1, CEBPB, CFP, CHST15, CLEC4E, CLEC7A, CORO1A, CSF2RB, CSK, CTSS, CYBA, CYBB, CYTH1, CYTH4, DHX58, DOCK2, DOCK8,
DOK3, DPEP2, EFHD2, EHBP1L1, EHD1, ELF4, ELL, EMILIN2, EVI2B, FCGRT, FERMT3, FGR, FMNL1, FPR1, FPR2, GBP2, GMIP, GNAI2, GPSM3, GRK2, GRN, HCK, HCLS1, HELZ2, HK3,
HLA-A, HLA-B, HLA-C, HLA-E, HRH2, IFNGR2, IL10RA, IL17RA, IL4R, IL6R, IRF1, IRF5, ITGAM, ITGAX, KLF13, LAPTM5, LCP1, LCP2, LGALS9, LILRA1, LILRA6, LILRB1, LILRB2, LILRB3, LITAF,
LRRC25, LSP1, LYN, MAN2B1, MGAT1, MOB3A, MPEG1, MX2, MYD88, MYO1F, MYO1G, MYO9B, NADK, NBEAL2, NCF1, NCF1B, NCF1C, NCF2, NCF4, NCKAP1L, NFAM1, NFKB2, NINJ1, NLRC5, NOD2,
NPL, OGFR, OSCAR, P2RY13, PARP10, PARVG, PIK3AP1, PIK3CD, PIK3R5, PILRA, PLBD1, PLCB2, PLEKHO1, PLEKHO2, PPM1M, PPP1R18, PRKCD, PTAFR, PTPN6, PTPRC, RASSF5, RELB, RELT, RHOG, RIN3,
RNF149, RNF19B, RPS6KA1, SBNO2, SECTM1, SELPLG, SH3BP1, SHKBP1, SIGLEC14, SIGLEC5, SIGLEC9, SIPA1, SIRPA, SIRPB1, SIRPB2, SLC15A3, SLC43A2, SMAP2, SPI1, SQOR, STAT6, STK40, STX11, STXBP2, SUN2,
TAP1, TBXAS1, TCIRG1, TGFB1, THEMIS2, TLR2, TLR4, TLR8, TMEM127, TNFAIP2, TNFRSF14, TNFRSF1B, TNIP1, TRAF1, TRIM25, TYMP, TYROBP, UNC93B1, VASP, VAV1, VSIR, WAS, WIPF1, ZC3H12A, ZDHHC18
